# positive regulation of adipose tissue development

Organism: Homo sapiens
Source: Harmonizome dataset GO Biological Process Annotations 2023
Set type: biological process
Association: gene-biological process associations from curated gene annotations
Measurement: association by literature curation

Genes (8):
- NCOA1 (nuclear receptor coactivator 1)
- SIRT1 (sirtuin 1)
- SORL1 (sortilin related receptor 1)
- PPARG (peroxisome proliferator activated receptor gamma)
- NCOA2 (nuclear receptor coactivator 2)
- LCP1 (lymphocyte cytosolic protein 1)
- TRPM4 (transient receptor potential cation channel subfamily M member 4)
- PRKAA1 (protein kinase AMP-activated catalytic subunit alpha 1)

Link: http://amigo.geneontology.org/amigo/term/GO_1904179
